# PMC6766969-PATH-249-90-s005.xlsx-S1 h-Supplementary Table S1 H Mean TPM Values Of The Exon Guidance Cues Differentially Expressed In TAF15-NR4A3 Vs EWSR1-NR4A3 EMC Abs Log2 FC 0 6 P 0 05 NR4A3

Organism: Homo sapiens
Source: Enrichr library Rummagene transcription factors
Set type: gene sets mined from supplementary tables of open-access papers
Resource: https://rummagene.com/

Genes (26):
CXCR4 ROBO1 EPHB3 SEMA5A RELN NRP2 STX1A EPHB2 NPDC1 EPHA6 VAV3 PLXNC1 SLIT1 EFNB3 SEMA3C PLXNA1 SEMA3F SEMA4D NEFH SEMA6C SYP PLXNA4 UNC13A SCG3 SEMA3G
ELAVL2

Study: PMC6766969
